Organism: Gallus gallus
Source: Gene Ontology annotations
Aspect: biological process
Evidence codes: IDA direct assay

Genes annotated directly (1):
- PITX2 (paired like homeodomain 2): involved in, IDA PMID:19850024

GO term: positive regulation of dermatome development
Any process that increases the rate, frequency, or extent of the progression of the dermatome over time, from its initial formation to the mature structure. The dermatome is the portion of a somite that will form skin.
Identifier: GO:0061184
Parent terms: is a positive regulation of embryonic development; is a regulation of dermatome development
Regulates: positively regulates dermatome development
